# cellular response to hormone stimulus

Organism: Caenorhabditis elegans
Source: Gene Ontology annotations
Aspect: biological process
Evidence codes: IBA biological aspect of ancestor

Any process that results in a change in state or activity of a cell (in terms of movement, secretion, enzyme production, gene expression, etc.) as a result of a hormone stimulus.

Genes annotated directly (2):
- gnrr-1 (G-protein coupled receptors family 1 profile domain-containing protein): involved in, IBA
- pcdr-1 (Melatonin receptor pdcr-1): involved in, IBA

Further genes annotated to more specific terms (30):
- daf-16 (Forkhead box protein O)
- ins-6 (putative insulin-like peptide beta-type 5)
- paqr-1 (Adiponectin receptor protein 1;Progestin and adipoQ receptor-like protein 1)
- mxl-3 (Protein mxl-3)
- nhr-2 (Nuclear hormone receptor family member nhr-2)
- W04B5.5 (non-specific serine/threonine protein kinase)
- dao-5 (Nucleolar protein dao-5)
- daf-2 (Insulin-like receptor subunit beta;Protein kinase domain-containing protein;receptor protein-tyrosine kinase)
- nhr-25 (Nuclear hormone receptor family member nhr-25)
- paqr-2 (Adiponectin receptor protein)
- unc-64 (Syntaxin-1A homolog)
- pdk-1 (3-phosphoinositide-dependent protein kinase 1)
- nhr-38 (Nuclear receptor domain-containing protein)
- akt-2 (Serine/threonine-protein kinase akt-2)
- nhr-258 (Nuclear Hormone Receptor family)
- nhr-64 (Nuclear hormone receptor family member nhr-64)
- fshr-1 (G-protein coupled receptors family 1 profile domain-containing protein)
- ins-35 (INSulin related)
- akt-1 (Serine/threonine-protein kinase akt-1)
- daf-28 (uncharacterized protein)
- nhr-85 (Nuclear hormone receptor family member nhr-85)
- nhr-6 (Nuclear hormone receptor family member nhr-6)
- aap-1 (SH2 domain-containing protein)
- egl-4 (cGMP-dependent protein kinase;cGMP-dependent protein kinase egl-4)
- nhr-7 (Nuclear hormone receptor family member nhr-7)
- nhr-3 (Nuclear hormone receptor family member nhr-3)
- lpin-1 (LNS2/PITP domain-containing protein)
- sex-1 (Steroid hormone receptor family member cnr14)
- T26E3.4 (RWD domain-containing protein)
- sgk-1 (Serine/threonine-protein kinase sgk-1)

Identifier: GO:0032870
Parent terms: is a response to hormone; is a cellular response to chemical stimulus; is a cellular response to endogenous stimulus
Child terms with annotated genes: hormone-mediated signaling pathway (13); cellular response to peptide hormone stimulus (17); cellular response to steroid hormone stimulus (2)
